Organism: Caenorhabditis elegans
Source: WormBase anatomy annotations

Genes expressed here (4):
- zmp-1 (Matrix metalloproteinase-A): WBPaper00004481
- egl-17 (uncharacterized protein): WBPaper00005841
- lag-2 (Protein lag-2): WBPaper00038408
- nhr-57 (Nuclear hormone receptor family member nhr-57): WBPaper00056812

Structure: vulval cell
Hermaphrodite vulva
Identifier: WBbt:0004449
Parent terms: is a vulval syncytia precursor
